# forebrain neural rod

Organism: Danio rerio
Source: Alliance of Genome Resources curated wild-type expression
Aspect: zebrafish anatomy

Anterior portion of anterior neural rod that gives rise to the forebrain neural tube.

Genes expressed here (68):
- vax2 (ventral anterior homeobox 2): (Segmentation:5-9 somites, RNA in situ) PMID:19545559
- auts2a (activator of transcription and developmental regulator AUTS2 a): (Segmentation:5-9 somites, RNA in situ) PMID:28626003
- il17rd (interleukin 17 receptor D): (Segmentation:5-9 somites, RNA in situ) PMID:17576618
- dbx1a (developing brain homeobox 1a): (Segmentation:5-9 somites, RNA in situ) PMID:7600991; (Segmentation:5-9 somites, RNA in situ) PMID:7907015
- bmpr1ba (bone morphogenetic protein receptor type 1Ba): (Segmentation:5-9 somites, RNA in situ); (Segmentation:10-13 somites, RNA in situ); 1 more
- nkx2.2a (NK2 homeobox 2a): (Segmentation:5-9 somites, RNA in situ) PMID:7600991
- fosab (Fos proto-oncogene, AP-1 transcription factor subunit b): (Segmentation:5-9 somites, RNA in situ) PMID:36077499
- foxd2 (forkhead box D2): (Segmentation:10-13 somites, RNA in situ) PMID:9683740
- lhx2b (LIM homeobox 2b): (Segmentation:5-9 somites, RNA in situ) PMID:16226737
- fibinb (fin bud initiation factor b): (Segmentation:5-9 somites, RNA in situ) PMID:17196583
- met (MET proto-oncogene, receptor tyrosine kinase): (Segmentation:5-9 somites, RNA in situ) PMID:19732764
- pcdh19 (protocadherin 19): (Segmentation:5-9 somites, RNA in situ) PMID:19615992; (Segmentation:5-9 somites, RNA in situ) PMID:19757381
- sfrp5 (secreted frizzled-related protein 5): (Segmentation:5-9 somites, RNA in situ) PMID:16854974; (Segmentation:5-9 somites, RNA in situ) PMID:16504595
- otx2b (orthodenticle homeobox 2b): (Segmentation:5-9 somites, RNA in situ) PMID:7893604; (Segmentation:5-9 somites, RNA in situ) PMID:30080849; 2 more
- lrrtm1 (leucine rich repeat transmembrane neuronal 1): (Segmentation:1-4 somites, RNA in situ); (Segmentation:5-9 somites, RNA in situ); 1 more
- fbrsl1 (fibrosin like 1): (Segmentation:10-13 somites, RNA in situ) PMID:28626003; (Segmentation:5-9 somites, RNA in situ) PMID:28626003
- nr2f5 (nuclear receptor subfamily 2, group F, member 5): (Segmentation:10-13 somites, RNA in situ) PMID:22836912; (Segmentation:5-9 somites, RNA in situ) PMID:22836912
- meis2a (Meis homeobox 2a): (Segmentation:5-9 somites, RNA in situ) PMID:11684652; (Segmentation:10-13 somites, RNA in situ) PMID:11684652
- id:ibd2217 (id:ibd2217): (Segmentation:5-9 somites, RNA in situ)
- etv4 (ETS variant transcription factor 4): (Segmentation:5-9 somites, RNA in situ) PMID:9671318
- efnb2a (ephrin B2a): (Segmentation:5-9 somites, RNA in situ) PMID:16611693
- zic1 (zic family member 1 (odd-paired homolog, Drosophila)): (Segmentation:5-9 somites, RNA in situ) PMID:12105418; (Segmentation:5-9 somites, RNA in situ)
- emx3 (empty spiracles homeobox 3): (Segmentation:5-9 somites, RNA in situ) PMID:20005219
- fgf8a (fibroblast growth factor 8a): (Segmentation:5-9 somites, RNA in situ) PMID:17576618; (Segmentation:5-9 somites, RNA in situ) PMID:16611693; 3 more
- uncx (UNC homeobox): (Segmentation:5-9 somites, RNA in situ) PMID:31193955
- kirrel1a (kirre like nephrin family adhesion molecule 1a): (Segmentation:10-13 somites, RNA in situ); (Segmentation:5-9 somites, RNA in situ); 1 more
- tshz3b (teashirt zinc finger homeobox 3b): (Segmentation:5-9 somites, RNA in situ) PMID:21714061
- tshz3a (teashirt zinc finger homeobox 3a): (Segmentation:5-9 somites, RNA in situ) PMID:21714061
- sulf2b (sulfatase 2b): (Segmentation:5-9 somites, RNA in situ) PMID:16888327
- six3b (SIX homeobox 3b): (Segmentation:5-9 somites, RNA in situ) PMID:32849832; (Segmentation:5-9 somites, RNA in situ) PMID:28928283; 1 more
- rhoub (ras homolog family member Ub): (Segmentation:5-9 somites, RNA in situ)
- pou3f1 (POU class 3 homeobox 1): (Segmentation:5-9 somites, RNA in situ) PMID:8674416
- fgf3 (fibroblast growth factor 3): (Segmentation:5-9 somites, RNA in situ) PMID:17576618; (Segmentation:5-9 somites, RNA in situ) PMID:15708563; 1 more
- rarab (retinoic acid receptor, alpha b): (Segmentation:1-4 somites, RNA in situ); (Segmentation:5-9 somites, RNA in situ) PMID:16455309; 2 more
- dusp6 (dual specificity phosphatase 6): (Segmentation:5-9 somites, RNA in situ) PMID:17576618
- sox2 (SRY-box transcription factor 2): (Segmentation:5-9 somites, RNA in situ)
- fgfr2 (fibroblast growth factor receptor 2): (Segmentation:5-9 somites, RNA in situ) PMID:14516681
- jag2b (jagged canonical Notch ligand 2b): (Segmentation:1-4 somites, RNA in situ); (Segmentation:5-9 somites, RNA in situ); 1 more
- neurod1 (neuronal differentiation 1): (Segmentation:5-9 somites, RNA in situ)
- uba2 (ubiquitin-like modifier activating enzyme 2): (Segmentation:5-9 somites, RNA in situ) PMID:34040189
- fgfr1b (fibroblast growth factor receptor 1b): (Segmentation:5-9 somites, RNA in situ) PMID:19733072
- csrnp1b (cysteine and serine rich nuclear protein 1b): (Segmentation:5-9 somites, RNA in situ) PMID:19544579
- enc3 (ectodermal-neural cortex 3): (Segmentation:5-9 somites, RNA in situ)
- wnt4 (wingless-type MMTV integration site family, member 4): (Segmentation:5-9 somites, RNA in situ) PMID:14660549; (Segmentation:5-9 somites, RNA in situ) PMID:8541205
- pdgfbb (platelet derived growth factor subunit Bb): (Segmentation:5-9 somites, RNA in situ); (Segmentation:1-4 somites, RNA in situ); 1 more
- hgfa (hepatocyte growth factor a): (Segmentation:5-9 somites, RNA in situ) PMID:19732764
- pax6a (paired box 6a): (Segmentation:10-13 somites, RNA in situ) PMID:9007238; (Segmentation:10-13 somites, RNA in situ) PMID:1352238; 2 more
- ier2a (immediate early response 2a): (Segmentation:5-9 somites, RNA in situ) PMID:19164561
- slc12a4 (solute carrier family 12 member 4): (Segmentation:5-9 somites, RNA in situ); (Segmentation:10-13 somites, RNA in situ); 1 more
- ntn1b (netrin 1b): (Segmentation:5-9 somites, RNA in situ) PMID:9152007
- raraa (retinoic acid receptor, alpha a): (Segmentation:5-9 somites, RNA in situ) PMID:16455309
- gsx2 (GS homeobox 2): (Segmentation:5-9 somites, RNA in situ) PMID:36184733
- hes1 (hes family bHLH transcription factor 1): (Segmentation:5-9 somites, RNA in situ) PMID:40228713
- otx1 (orthodenticle homeobox 1): (Segmentation:5-9 somites, RNA in situ) PMID:30080849
- otpb (orthopedia homeobox b): (Segmentation:5-9 somites, RNA in situ) PMID:17180684
- hs3st3b1b (heparan sulfate-glucosamine 3-sulfotransferase 3B1b): (Segmentation:5-9 somites, RNA in situ) PMID:17075882
- fgfr1a (fibroblast growth factor receptor 1a): (Segmentation:10-13 somites, RNA in situ) PMID:19733072; (Segmentation:5-9 somites, RNA in situ) PMID:19733072
- wnt8b (wingless-type MMTV integration site family, member 8b): (Segmentation:5-9 somites, RNA in situ) PMID:17222974
- sema3aa (sema domain, immunoglobulin domain (Ig), short basic domain, secreted, (semaphorin) 3Aa): (Segmentation:5-9 somites, RNA in situ) PMID:10386838
- fosaa (Fos proto-oncogene, AP-1 transcription factor subunit a): (Segmentation:5-9 somites, RNA in situ) PMID:36077499
- ptch2 (patched 2): (Segmentation:5-9 somites, RNA in situ) PMID:18358464; (Segmentation:5-9 somites, RNA in situ) PMID:19528322
- eomesa (eomesodermin homolog a): (Segmentation:5-9 somites, RNA in situ) PMID:11118891; (Segmentation:10-13 somites, RNA in situ) PMID:11118891
- dmbx1a (diencephalon/mesencephalon homeobox 1a): (Segmentation:5-9 somites, RNA in situ) PMID:16733737
- sox4a (SRY-box transcription factor 4a): (Segmentation:5-9 somites, RNA in situ) PMID:25557621
- meis1b (Meis homeobox 1 b): (Segmentation:5-9 somites, RNA in situ) PMID:18656453; (Segmentation:5-9 somites, RNA in situ) PMID:11684652
- shha (sonic hedgehog signaling molecule a): (Segmentation:5-9 somites, RNA in situ) PMID:9007235; (Segmentation:5-9 somites, RNA in situ) PMID:7600991; 1 more
- zbtb16a (zinc finger and BTB domain containing 16a): (Segmentation:5-9 somites, RNA in situ) PMID:20080956
- alcamb (activated leukocyte cell adhesion molecule b): (Segmentation:5-9 somites, RNA in situ)

Identifier: ZFA:0007034
Parent terms: is a anatomical entity; is a portion of tissue; part of anterior neural rod
